# start

Organism: Homo sapiens
Source: Harmonizome dataset GeneRIF Biological Term Annotations
Set type: biological term
Association: gene-biological term associations from literature-supported statements describing functions of genes
Measurement: association by literature curation

Genes (247):
ALOX5 GNMT PDGFA FABP6 ATP1A3 YY1 ABCG2 DYRK1B IRF3 TGFB1 SDHB SOX2 CALR SOAT1 EPHX2 PRNP SPAST TNFSF10 EIF2S1 VDR MAFA FASLG UGDH ETS2 GADD45A
LTF STARD5 BTG2 NAT2 ASAH2 WNT2B F9 EIF3A YBX2 CPT1A ZBTB7A PROS1 TRPV6 CMTM1 SDHD TFAP2C ATXN8OS EPAS1 KEL TACR1 CRP AICDA STK17B CTCFL TRPV1
FNDC5 MYC SHBG RELA CTSK DLC1 PEX1 CTCF TRPM2 KALRN PEMT PTEN IL23A P2RX1 SLC2A4 STARD3 SCARNA2 ADRA2B PIM1 ITGA11 GJB2 GDF5 LAT CERKL VPS53
ORC2 SLC18A3 RDM1 SMAD4 MIR335 AGTR2 FLNC PLA2R1 PRDX4 TLR4 STARD4 FBXO45 GCK FOXA1 H2AZ1 NPR2 MPL FOXP2 PDGFRA SMARCB1 HPSE EIF1AX TERT DHRS4 TNF
SPP2 HOTAIR CIITA E2F4 ADAMTS6 SP3 SCGN COL1A2 NFKB1 ADORA2A PFKP EWSR1 FLNB PPARG STAR TFPI2 GPA33 CYGB CPM SELENOW FUT6 LMNB2 AAAS EMX2 PTH
MTUS1 SNCA AGT APCS SIAH1 CDCA3 MUC1 CD1A TCF3 DFFA PDE9A PGR GSTP1 PANK2 GNRHR IFNL3 SREBF1 VEGFA FKRP SKP2 R3HCC1 GNRH1 E2F1 COX10 DCX
CERT1 OPRM1 XPA CD3G C1QTNF5 PTHLH CUX1 H2AX B3GALT5 MLH1 TNIP1 ECE1 SP1 EIF1 ORC1 TENM1 CLRN1 SLC6A8 RFX5 HSD17B10 CYP17A1 RPTOR MYB PDGFB SULT1A1
FGF2 HGF PDF IFITM5 TRPA1 C7 ALAS2 LRRC26 KDM5C SERPINE1 ANO1 SBSN H1-2 ALB PSCA CADM1 MYCN RPS19 CNR1 PCK2 RDH10 CDKN1C CNR2 HSPA5 EIF5
ESR2 CDK2 FUT2 C1QA ABCA3 F11 BRD4 CYP26A1 RPS17 ALPL F3 ABCA1 PSEN1 STIM2 UPK1A MIR155 SPI1 PAX3 INSIG2 CAV1 POU5F1 CXCR4 ZBTB7B ALDH1A1 PTGFR
RASSF2 COL17A1 NOL7 NOTCH3 MTHFR RHOH RPL11 COL1A1 TXNRD3 GTF2H4 E2F6 STARD6 HLCS CEBPB FMR1 XAGE1B PRPS1L1 NLRP3 ESR1 PPARA FKBP5 PSMA6
